Gene set: PC(20:4(8Z,11Z,14Z,17Z)/18:2(9Z,12Z))
Species: Homo sapiens
Database: Harmonizome dataset HMDB Metabolites of Enzymes
Link: http://www.hmdb.ca/metabolites/HMDB08467
Set type: metabolite
Association: protein-metabolite associations by manual literature curation
Measurement: association by literature curation

Genes (77):
- ABCB4 (ATP binding cassette subfamily B member 4)
- APOA5 (apolipoprotein A5)
- ARFGAP1 (ARF GTPase activating protein 1)
- ATP10A (ATPase phospholipid transporting 10A (putative))
- ATP10B (ATPase phospholipid transporting 10B (putative))
- ATP10D (ATPase phospholipid transporting 10D (putative))
- ATP11A (ATPase phospholipid transporting 11A)
- ATP11B (ATPase phospholipid transporting 11B (putative))
- ATP11C (ATPase phospholipid transporting 11C (ATP11C blood group))
- ATP8A1 (ATPase phospholipid transporting 8A1)
- ATP8A2 (ATPase phospholipid transporting 8A2)
- ATP8B1 (ATPase phospholipid transporting 8B1)
- ATP8B2 (ATPase phospholipid transporting 8B2)
- ATP8B3 (ATPase phospholipid transporting 8B3)
- ATP8B4 (ATPase phospholipid transporting 8B4 (putative))
- ATP9A (ATPase phospholipid transporting 9A)
- BDH1 (3-hydroxybutyrate dehydrogenase 1)
- CEPT1 (choline/ethanolamine phosphotransferase 1)
- CHKA (choline kinase alpha)
- CHPT1 (choline phosphotransferase 1)
- CLC (Charcot-Leyden crystal galectin)
- LCAT (lecithin-cholesterol acyltransferase)
- LPCAT1 (lysophosphatidylcholine acyltransferase 1)
- LPCAT2 (lysophosphatidylcholine acyltransferase 2)
- LPCAT3 (lysophosphatidylcholine acyltransferase 3)
- LRAT (lecithin retinol acyltransferase)
- LYPLA1 (lysophospholipase 1)
- LYPLA2 (lysophospholipase 2)
- MOGAT2 (monoacylglycerol O-acyltransferase 2)
- PCTP (phosphatidylcholine transfer protein)
- PCYT1A (phosphate cytidylyltransferase 1A, choline)
- PCYT1B (phosphate cytidylyltransferase 1B, choline)
- PEBP1 (phosphatidylethanolamine binding protein 1)
- PEBP4 (phosphatidylethanolamine binding protein 4)
- PEMT (phosphatidylethanolamine N-methyltransferase)
- PITPNA (phosphatidylinositol transfer protein alpha)
- PITPNB (phosphatidylinositol transfer protein beta)
- PITPNM1 (phosphatidylinositol transfer protein membrane associated 1)
- PITPNM2 (phosphatidylinositol transfer protein membrane associated 2)
- PITPNM3 (PITPNM family member 3)
- PLA2G10 (phospholipase A2 group X)
- PLA2G12A (phospholipase A2 group XIIA)
- PLA2G12B (phospholipase A2 group XIIB)
- PLA2G15 (phospholipase A2 group XV)
- PLA2G1B (phospholipase A2 group IB)
- PLA2G2A (phospholipase A2 group IIA)
- PLA2G2C (phospholipase A2 group IIC)
- PLA2G2D (phospholipase A2 group IID)
- PLA2G2E (phospholipase A2 group IIE)
- PLA2G2F (phospholipase A2 group IIF)
- PLA2G3 (phospholipase A2 group III)
- PLA2G4A (phospholipase A2 group IVA)
- PLA2G4B (phospholipase A2 group IVB)
- PLA2G4C (phospholipase A2 group IVC)
- PLA2G4D (phospholipase A2 group IVD)
- PLA2G4E (phospholipase A2 group IVE)
- PLA2G4F (phospholipase A2 group IVF)
- PLA2G5 (phospholipase A2 group V)
- PLA2G6 (phospholipase A2 group VI)
- PLB1 (phospholipase B1)
- PLCD3 (phospholipase C delta 3)
- PLD1 (phospholipase D1)
- PLD2 (phospholipase D2)
- PLD3 (phospholipase D family member 3)
- PLD4 (phospholipase D family member 4)
- PLD6 (phospholipase D family member 6)
- PLSCR1 (phospholipid scramblase 1)
- PLSCR2 (phospholipid scramblase 2)
- PLSCR3 (phospholipid scramblase 3)
- PLSCR4 (phospholipid scramblase 4)
- PLSCR5 (phospholipid scramblase family member 5)
- PLTP (phospholipid transfer protein)
- PNPLA6 (patatin like domain 6, lysophospholipase)
- PTDSS1 (phosphatidylserine synthase 1)
- SCGB1A1 (secretoglobin family 1A member 1)
- SGMS1 (sphingomyelin synthase 1)
- SGMS2 (sphingomyelin synthase 2)
